Organism: Homo sapiens
Source: Gene Ontology annotations
Aspect: molecular function
Evidence codes: IBA biological aspect of ancestor; IDA direct assay; IEA electronic annotation

Genes annotated directly (5):
- GRIK3 (glutamate ionotropic receptor kainate type subunit 3): enables, IDA PMID:9144652
- GRM1 (glutamate metabotropic receptor 1): enables, IBA
- GRM4 (glutamate metabotropic receptor 4): enables, IBA
- GRM5 (glutamate metabotropic receptor 5): enables, IBA
- GRM6 (glutamate metabotropic receptor 6): enables, IBA; IEA

Further genes annotated to more specific terms (4):
- GRM7 (glutamate metabotropic receptor 7)
- GRM3 (glutamate metabotropic receptor 3)
- GRM8 (glutamate metabotropic receptor 8)
- GRM2 (glutamate metabotropic receptor 2)

GO term: adenylate cyclase inhibiting G protein-coupled glutamate receptor activity
Combining with glutamate and transmitting the signal across the membrane by activating the alpha-subunit of an associated heterotrimeric G-protein complex to inhibit downstream adenylate cyclase activity.
Identifier: GO:0001640
Synonyms: adenylyl cyclase inhibiting metabotropic glutamate receptor activity
Parent terms: is a G protein-coupled glutamate receptor activity
Child terms with annotated genes: group II metabotropic glutamate receptor activity (2); group III metabotropic glutamate receptor activity (2)
